Organism: Mus musculus
Source: miEAA, miRWalk GO mature

microRNAs (1):
mmu-miR-425-5p

microRNA set: GO0000712 resolution of meiotic recombination intermediates
